Organism: Homo sapiens
Source: miEAA, miRPathDB GO Molecular function mature

microRNAs (3):
hsa-miR-138-5p hsa-miR-149-5p hsa-miR-34a-5p

microRNA set: death receptor binding
